Transcription factor: SP5 (Sp5 transcription factor)
Species: Homo sapiens
Database: TransmiR v3, ChIP-seq

Level 1: binding at a predicted promoter (110):
hsa-mir-11401, hsa-mir-1183, hsa-mir-1184-1, hsa-mir-12118, hsa-mir-12119, hsa-mir-12127, hsa-mir-12128, hsa-mir-12136, hsa-mir-1225, hsa-mir-1250, hsa-mir-129-2, hsa-mir-1301, hsa-mir-146b, hsa-mir-153-2, hsa-mir-1538, hsa-mir-192, hsa-mir-194-2, hsa-mir-200a, hsa-mir-200b, hsa-mir-23a, hsa-mir-24-2, hsa-mir-26b, hsa-mir-27a, hsa-mir-3145, hsa-mir-3150b,
hsa-mir-3180-1, hsa-mir-3180-2, hsa-mir-3180-3, hsa-mir-3180-4, hsa-mir-3180-5, hsa-mir-3193, hsa-mir-326, hsa-mir-338, hsa-mir-3646, hsa-mir-3661, hsa-mir-3678, hsa-mir-3680-2, hsa-mir-4258, hsa-mir-429, hsa-mir-4322, hsa-mir-4435-2, hsa-mir-4437, hsa-mir-4479, hsa-mir-4505, hsa-mir-4514, hsa-mir-4520-2, hsa-mir-455, hsa-mir-4648, hsa-mir-4660, hsa-mir-4664,
hsa-mir-4672, hsa-mir-4690, hsa-mir-4699, hsa-mir-4726, hsa-mir-4728, hsa-mir-4729, hsa-mir-4734, hsa-mir-4751, hsa-mir-4755, hsa-mir-4757, hsa-mir-4758, hsa-mir-4761, hsa-mir-4784, hsa-mir-4785, hsa-mir-4802, hsa-mir-484, hsa-mir-5004, hsa-mir-5093, hsa-mir-5187, hsa-mir-5194, hsa-mir-548aw, hsa-mir-548v, hsa-mir-549a, hsa-mir-564, hsa-mir-5690,
hsa-mir-5707, hsa-mir-5787, hsa-mir-595, hsa-mir-606, hsa-mir-608, hsa-mir-6089-1, hsa-mir-612, hsa-mir-6129, hsa-mir-616, hsa-mir-6506, hsa-mir-6511a-2, hsa-mir-6513, hsa-mir-657, hsa-mir-661, hsa-mir-670, hsa-mir-6728, hsa-mir-6730, hsa-mir-6736, hsa-mir-6744, hsa-mir-6753, hsa-mir-6770-2, hsa-mir-6772, hsa-mir-6773, hsa-mir-6775, hsa-mir-6780b,
hsa-mir-6782, hsa-mir-6787, hsa-mir-6823, hsa-mir-6842, hsa-mir-7-1, hsa-mir-7-3, hsa-mir-8072, hsa-mir-8085, hsa-mir-9898, hsa-mir-9986

Level 2: binding at a promoter supported by high-throughput data (100):
hsa-mir-1227 hsa-mir-1253 hsa-mir-1255b-2 hsa-mir-1278 hsa-mir-1287 hsa-mir-1289-1 hsa-mir-1303 hsa-mir-1304 hsa-mir-1322 hsa-mir-135b hsa-mir-1914 hsa-mir-208b hsa-mir-21 hsa-mir-2277 hsa-mir-3064 hsa-mir-30b hsa-mir-30d hsa-mir-3127 hsa-mir-3128 hsa-mir-3132 hsa-mir-3146 hsa-mir-3150a hsa-mir-3163 hsa-mir-3179-1 hsa-mir-3179-4
hsa-mir-3181 hsa-mir-3189 hsa-mir-3199-2 hsa-mir-32 hsa-mir-324 hsa-mir-33a hsa-mir-3680-1 hsa-mir-375 hsa-mir-3909 hsa-mir-3939 hsa-mir-4438 hsa-mir-4448 hsa-mir-4485 hsa-mir-4506 hsa-mir-4511 hsa-mir-4512 hsa-mir-4646 hsa-mir-4651 hsa-mir-4653 hsa-mir-4706 hsa-mir-4709 hsa-mir-4749 hsa-mir-4765 hsa-mir-4766 hsa-mir-4775
hsa-mir-4781 hsa-mir-4782 hsa-mir-4786 hsa-mir-499a hsa-mir-5047 hsa-mir-548d-1 hsa-mir-550a-1 hsa-mir-5697 hsa-mir-584 hsa-mir-6084 hsa-mir-624 hsa-mir-630 hsa-mir-647 hsa-mir-6511a-1 hsa-mir-6511b-1 hsa-mir-6511b-2 hsa-mir-6717 hsa-mir-6737 hsa-mir-6747 hsa-mir-6759 hsa-mir-6770-1 hsa-mir-6770-3 hsa-mir-6776 hsa-mir-6789 hsa-mir-6802
hsa-mir-6803 hsa-mir-6804 hsa-mir-6809 hsa-mir-6810 hsa-mir-6819 hsa-mir-6825 hsa-mir-6827 hsa-mir-6832 hsa-mir-6836 hsa-mir-6840 hsa-mir-6850 hsa-mir-6851 hsa-mir-6856 hsa-mir-6861 hsa-mir-6862-1 hsa-mir-7109 hsa-mir-7703 hsa-mir-7976 hsa-mir-877 hsa-mir-933 hsa-mir-941-1 hsa-mir-941-2 hsa-mir-941-3 hsa-mir-941-4 hsa-mir-941-5
